microRNA set: UBL4A
Species: Homo sapiens
Database: miEAA, NPInter mature

microRNAs (3):
hsa-miR-3144-3p, hsa-miR-3190-5p, hsa-miR-877-3p
